Organism: Homo sapiens
Source: Rat Genome Database disease ontology annotations
Evidence codes: IAGP association of genotype and phenotype

Genes annotated directly (2):
- DNAH9 (dynein axonemal heavy chain 9): IAGP from ClinVar PMID:25741868
- DNAH7 (dynein axonemal heavy chain 7): IAGP from ClinVar; IAGP from OMIM; IAGP from ClinVar PMID:24033266; 2 more

Disease: primary ciliary dyskinesia 50
A primary ciliary dyskinesia characterized by chronic sinusitis, bronchitis, and male infertility with markedly reduced progressive motility and multiple morphologic abnormalities of the flagella resulting from defects or loss of the inner dynein arms of the sperm flagella that has material basis in homozygous or compound heterozygous mutation in the DNAH7 gene on chromosome 2q32.
Identifier: DOID:0070763
Synonyms: CILD50; DNAH7-related condition
Parent terms: is a autosomal recessive disease; is a primary ciliary dyskinesia
